Experiment (factor, PMID, method, cell type, species): YY1 21170310 CHIPSEQ MESC MOUSE
Species: Mus musculus (genes given as human orthologs)
Database: ChEA3, literature ChIP-seq library
Content: genes bound by the factor in one published ChIP-seq study

Putative targets (382):
AARS1, AARS2, ACO2, ACP2, ACTB, ACTR3B, ACTR8, ADAMTS4, ADGRL1, ADGRL3, AHI1, AKAP3, AKT1S1, ALG3, AP2B1, APOA2, APOBR, ASIC1, ATF7IP, ATP13A1, ATP6V0A1, ATP8B1, AXIN2, B3GNT2, BAD,
BAK1, BNIP1, BRSK1, CALM1, CAMLG, CAMTA2, CAPN8, CAPRIN1, CAPRIN2, CARD9, CARMIL1, CARNS1, CCDC117, CCDC124, CCDC142, CCDC25, CD109, CD244, CDK12, CDKN2D, CELF5, CENPB, CENPL, CEP250, CHCHD2,
CHD2, CHFR, CLIC6, CLIP1, CLPB, CNPY4, COG4, COQ9, COX10, CPEB4, CR2, CRELD2, CRTAC1, CRYZ, CSTF2T, CXXC1, CYB561A3, CYB5R5, CYLC2, DAXX, DCTN4, DCX, DDX47, DEDD, DENND6A,
DEPTOR, DGKG, DHPS, DMAC2, DNAJC11, DOHH, DPAGT1, DPY19L2, DR1, DRC12, DSN1, E2F3, ECH1, EEF1E1, EEPD1, EHD3, EIF2B5, EIF3B, EIF4ENIF1, ELAVL1, EPHB4, EXD2, EXOC7, EXOSC2, FAM117A,
FAM174B, FARS2, FARSA, FBXL19, FBXO36, FBXO42, FEM1A, FGFR4, FIG4, FKBP6, FNBP4, FPGS, FRAT1, FUZ, FZD8, GAB1, GABRP, GAL3ST3, GAP43, GATB, GBA1, GK5, GNG3, GNG4, GPATCH3,
GPATCH4, GPN1, GRAMD1B, GRIN2D, GTF2IRD2, GTF3C6, H2AB1, HACD2, HEMK2, HEXIM1, HINT1, HOXA1, HSF1, IER2, IK, IMMT, ING4, INO80B, INTU, ITLN1, ITPR1, KAT8, KATNB1, KCTD16, KDM3A,
KDM5C, KLHDC10, KMT5C, KNL1, KPTN, KRT86, LARS2, LEMD2, LRRC41, MAML2, MAP1LC3B, MAP3K5, MCM5, MDGA1, MEGF9, METTL16, MFSD11, MIR129-2, MIR146B, MIR582, MIX23, MKRN1, MLLT11, MORF4L1, MOSPD3,
MPC2, MRPL11, MRPL19, MRPL21, MRPL36, MRPS11, MRPS14, MRPS15, MRPS18A, MRPS27, MRPS7, MTF2, MTX3, MVB12B, MYD88, MYNN, N4BP1, NAA60, NACA, NAGPA, NAP1L1, NARF, NCOA1, NDUFA3, NDUFA6,
NDUFA8, NDUFB5, NDUFB8, NDUFS7, NELFA, NFATC2IP, NFE2L1, NFS1, NGDN, NLGN1, NMT1, NPC1L1, NPM1, NR1D1, NR3C1, NRBP1, NSMCE4A, NSUN7, NUDT4, NUF2, NUP35, OASL, OSBPL11, OXA1L, P4HA2,
PCBP1, PCIF1, PDGFB, PDS5B, PDSS2, PFDN6, PHB2, PHF13, PICK1, PIK3C3, PLCB3, PLOD3, PNISR, PNPLA6, PPP1R10, PPP1R21, PRKCSH, PRPF3, PRPF38B, PRPSAP1, PRR14, PRRT2, PSMB5, PSMC5, PSMD7,
PTBP1, PTMA, PTPA, PTRH1, RAB30, RABL3, RAD51B, RBM14, RPA2, RPF1, RPL13A, RPL18, RPL34, RPL4, RPN1, RPP30, RPS16, RPS27, RPTOR, RPUSD4, RRM1, RRP15, RTN4IP1, RXRB, S100A1,
SAAL1, SALL2, SARS2, SBK2, SCNN1G, SCYL3, SDF4, SEC14L2, SEC23B, SEC23IP, SEC24A, SEMA4A, SENP3, SET, SFI1, SFSWAP, SH3BP5L, SHOC2, SIN3A, SIRT2, SIX6, SLC25A26, SLC36A2, SLC39A9, SLC5A8,
SLC68A1, SMCR8, SMIM11, SMYD5, SNAP25, SNORD32A, SNORD35B, SNORD43, SNORD4A, SNORD88A, SNRNP35, SNURF, SNW1, SNX11, SOCS2, SP1, SP140, SP3, SPACA5, SPDYA, SPRYD4, SREK1IP1, STX12, TAB1, TAF5,
TCP1, TET1, THAP1, THBS3, THRA, TM9SF4, TMED10, TMED9, TMEM101, TMEM134, TMEM39A, TMEM87B, TNFAIP8, TNRC6B, TOR1AIP1, TRPV1, TSC1, TSPYL5, TSSK6, TTC27, TXNDC15, TXNL4B, TYRO3, TYRP1, TYW2,
U2AF2, UBA52, UBE2N, UBE2T, UBE3B, UFC1, UFD1, UQCRB, UQCRC1, URM1, USE1, USF1, USP29, USP33, VPS11, VPS16, VPS50, WDR18, WDR46, WDR48, YARS2, YWHAZ, ZBED6, ZBTB17, ZBTB40,
ZCCHC4, ZCWPW1, ZFP37, ZFP42, ZFP64, ZNHIT3, ZZEF1
